Organism: Homo sapiens
Source: Probes & Drugs

Targets (4):
- ADORA1 (adenosine A1 receptor): cellular pActivity 7.12
- ADORA2B (adenosine A2b receptor): cellular pActivity 7.96
- ADORA3 (adenosine A3 receptor): cellular pActivity 6.77
- ADORA2A (adenosine A2a receptor): cellular pActivity 6.54

Compound: CVT-5299
